exon-exon junction complex
Aspergillus nidulans FGSC A4, Gene Ontology annotations

A multi-subunit complex deposited by the spliceosome upstream of messenger RNA exon-exon junctions. The exon-exon junction complex provides a binding platform for factors involved in mRNA export and nonsense-mediated mRNA decay.

Identifier: GO:0035145
Synonyms: EJC; exon junction complex
Parent terms: is a nuclear protein-containing complex
Child terms with annotated genes: exon-exon junction subcomplex mago-y14 (1)
Aspect: cellular component
Evidence codes: IBA biological aspect of ancestor; IEA electronic annotation

Genes annotated directly (5):
- ANIA_01178 (mago nashi family protein): part of, IEA
- ANIA_03921 (putative RNA binding protein Pym): part of, IBA
- ANIA_04505 (RBM8 family RNA-binding protein): part of, IBA
- ANIA_06695 (protein nmdA): part of, IBA
- ANIA_10409 (uncharacterized protein): part of, IEA
